Organism: Homo sapiens
Source: Harmonizome dataset Allen Brain Atlas Prenatal Human Brain Tissue Gene Expression Profiles
Set type: tissue
Association: gene-tissue associations by differential expression of gene across tissues
Measurement: gene expression by microarray

High expression (1643):
OR5M8 PI3 VCAN SUN5 DND1P1 MRS2 CD3E CAPN5 SHOX ZDHHC12 KLHL11 IYD HHIPL1 BTN3A1 OR6B3 MAGEB1 DND1 BGN OR10H5 KRTAP19-6 LOC284412 OR5F1 PASK TAP2 HCP5B
KRTAP9-8 PLA2G2E NFX1 ZNF775 TCOF1 ZFR2 PXYLP1 YPEL4 KRTAP19-1 CAV3 GPR12 PRB1 LOC401480 ZNF687 MUC2 ADGRF3 SLC5A10 OR13C4 LCN15 OR4D6 GHRHR FAM50B AQP8 LMAN1L INTS1
MAMSTR CSN1S2AP REG3G KRT39 TTTY14 KCNK9 SLC25A2 LY6E RNPS1P1 OR2S2 SLC22A12 OR10A5 KLF14 NME3 OR5V1 LCE2A OR4D11 LCE4A ESPN FRMD1 SLC22A25 FOXC2 KMT2D NTN3 ZKSCAN4
ZNF747 SCUBE3 FIMP1 OR52R1 OR6C76 CISH CXADRP3 KRT34 RASIP1 GRIP1 GJA5 CNKSR1 BORCS8-MEF2B PPP1R15A BTN3A3 NR5A2 PKP1 CA1 LY6G6F PRSS58 PAX7 KCND1 PHC1 IRGC ADA2
KRTAP8-1 LBX2-AS1 SCGB1A1 SBK1 KRTAP21-1 KLF17 NAPB HES7 ABCA12 LINC00608 KSR1 CTLA4 P2RY10 EXT1 FGF8 SPINT3 IRF2BPL C2CD3 UIMC1 KLK3 LOC440570 PNPLA2 ICAM4 GRM2 GDNF
CDH24 FAM47A ECT2L ATAD3C BET1L SCGB1C1 WT1-AS KRTAP4-1 NEURL2 P2RX2 ZBTB22 MFSD2B PIM3 GMPPB MAGEA12 ZNF16 CHAT OSGIN1 IFT140 LOC100128364 TTLL8 SPEM2 ERP29 KRTAP19-5 LINC01126
FAM220A SLC23A3 ZNF689 STGC3 MYBPH ARHGEF38 ADGRG3 KCNG4 DCLK2 DND1P2 ACSBG2 LINC00315 SLFN14 GPR35 FOXI3 LOC90834 IBA57 SPMAP1 APOC3 OR5B21 NEK8 PLEKHN1 GPR84 ZNF74 OR2B11
TTC24 SSX9P NBPF7P TPSD1 HIPK3 PITX3 OR2A1 DPRX DGKQ MIR137HG FHIP1A LOC100132977 GJB1 FGF4 CDSN CSHL1 TLX1NB LOC646513 TMPRSS11E PTPN22 KRT13 DGKI ADAMTSL4 TCAM1P ZMIZ1
OR10G4 SPNS2 OR6T1 NMUR2 KLK14 OR7A17 C20orf203 QPCTL JPH2 SIGLEC17P PRR21 SFXN4 ZBTB7B GOLGA8IP KRTAP12-3 ZNF627 IDI2 ZNF566 GGA1 DOK7 LINC00957 LOC439951 OR13H1 TPP2 UBL4A
TPSAB1 P2RY4 LOC100288233 AMH KIAA1614 ESR2 ZFYVE26 TATDN3 METTL6 MROH2A EOLA1-DT VN1R10P CNFN ABCG8 CYB561D1 KRTAP5-AS1 OPRD1 RAD23A PRB3 MIRLET7BHG ARHGAP27 CCNP WDR45 TPRX1 MAP3K11
KCNA10 HNF1A DKFZP434A062 PAEP NOS1 PSG9 MTA1 SLC17A9 SUPT20HL1 OR51B5 OR8D1 RXFP3 POU2F2 USH2A RPL13P5 NUDT17 SRF PTGES2-DT MYRF-AS1 GNRH2 KRTAP10-7 SPATA32 OR1L3 ICOSLG ZC3HC1
OR2AE1 GJA10 ZNF833P ORM2 STRN4 CCNQP1 NFIL3 NEUROG3 OR1E1 TMEM191B MROH6 OR2C1 ATF6B JOSD2 RTN4R ARTN TAS2R40 SLC5A5 DUX4L15 CXorf65 SHISA7 BPIFA3 HIVEP3 ALDH3A1 ZNF362
GPR75 NKX1-2 MYO19 SPRR2C FADS2 CAV1 LCE5A DCST2 MISP COL27A1 C2CD2L FKBPL MAP2K7 CDK18 APCDD1L C2CD4A CLCNKA UCN2 SCP2D1-AS1 IL17RE KRTAP3-2 GPR119 SPATA31G1 LOC650157 OR5I1
CAVIN4 ABCC11 OTOP2 FLJ32742 KRTAP9-4 JUP COP1 SEL1L2 UCN3 TMEM278 OR10H4 OR4D2 MUC4 DEFB123 ZFP69 CBLL2 FNDC11 GZMM NXF3 TLR10 MTA2 OR10C1 FAT4 GPR150 SWSAP1
OR51D1 LCN1 PRR25 ZNF678 CR1 NDOR1 CUTALP ITIH1 ANO9 FAM178B OLMALINC LOC100132304 PRICKLE3 COL6A3 TCTN2 CD300LB ANKRD53 C9orf152 CCT8L2 ADARB2-AS1 LOC642131 IGFN1 PDE6G WFDC11 ZNF565
MCAT MRGPRG-AS1 MMP11 WBP2NL CSAG3 LINC00052 SDCCAG8 OR8H1 CELA2B LRRC63 SUMO4 BCL7A MTG2 EPHA2 RHOB NYX PRRG2 ECH1 KRTAP27-1 WDR81 MACROD2 NUTM2E CASKIN1 NYAP1 UPK3B
ASB16 PLBD2 WNT9B LINC01205 NAA40 MUC20 CACNA1E ZNF703 MON1B HAO1 SMR3A NOS3 SPRR2E ZBTB20-AS1 OPN4 S100A5 LCE6A OR1F2P GIPR TLX1 ADAMTSL5 IPO4 ZNF296 C17orf100 SLC29A2
SIX5 OR6Q1 NCR1 C9orf78 SLC16A8 KRTAP21-2 YWHAEP5 CEBPE HTR6 NMRAL1 LINC00668 NUDT18 CAPN8 SYCN SH3BP5L UTP23 NANOS2 RNASE13 VGLL2 SPATA2L LOC727930 SPRR1B CYP2W1 ZSWIM3 TBXA2R
TTC22 SPINK4 METTL4 SULT1A3 ZNF589 OR5C1 TRIM16L LOC729887 ARMH3 MYADML HIPK2 MAFIP ZDHHC8 CLRN2 ZBTB12 CNIH3 GREM1 ZC3H10 CD37 SEMG1 DBX1 ZACN PIERCE2 VTN TOX
VWA3A SLC6A5 GPSM3 PLA2G12B CDH5 MEF2D UFSP1 FOXD1 DYNLT2 KRT81 DCAF10 LOC100128288 ZG16 IL36G AQP2 ENTPD5 LOC643923 ATXN3L KRTAP5-9 CEACAM21 BNIP3 LOC729222 MAFG-AS1 LCE2D LDHAL6A
AMN INTS15 USP32P1 SIRPD ZNF3 DNAAF8 PYGO2 TMEM277P FPGS CTRL GPR37L1 IDO1 CDC42EP5 FAM157A HOXB9 TUBA1B EEF1A1P32 LINC01096 ZC2HC1B KRTAP4-5 SSH2 LY6G5C RAB1B FAM180A CR2
SPINK7 HOXD11 C2orf42 OR3A3 OR5P2 KRTAP5-10 MGC34800 NFAM1 KLHDC3 NATD1 ALDH3B2 TBC1D10B KRTAP10-12 KLHDC10 C1orf210 KRTAP4-11 ZNF324 LRRC4B GRIK5 ZC3HAV1L ST14 C22orf46P BMP15 LOC100128843 PPP1R11
APOL5 ALPP SCRT1 MUC12 TOMM20L NPY1R PCDHB6 MYO1H OR6K6 HOXD8 SCGB2A2 OR6W1P MIOX OR11H12 MAP1LC3C LRRC26 OPTC LCE3B GMNC PDK3 SLC22A7 LBX1 MRPL42P5 LACC1 MSLN
WDTC1 INSL4 RAB17 CABP4 CYP11B1 TMEM151A KRTAP20-2 PLCD3 CACNA1I DCST1 COX4I2 CHUK CACNA1A KLK12 SLAMF7 C19orf67 TAAR6 EME2 FLJ32154 GLB1L2 DOC2GP PPP6R1 FAR2P1 CLPS LOC100129852
NPY4R LINC01521 CFHR1 SPDEF C12orf56 ZBTB7C-AS2 PRSS36 C11orf42 SUPT5H OR7G2 TTYH3 RBPJL KRTAP20-3 PROP1 MEDAG EVPL NALCN ZNF385A KRTAP10-2 DPP6 ZMIZ2 MRGPRE SLC71A3P ALOX12P2 MAPK8IP3
OR4X1 CIMAP1A ZSCAN1 LOC389834 SCGB3A2 KRTAP9-2 FCAMR ACTRT1 AP2A1 UBN2 LINC00663 SNX15 LIME1 LINC00942 UBXN11 GNAO1-AS1 FAM13C PGAP2 SPRED3 SLC25A47 APH1A SLC5A11 TNFSF14 MZT2B ALKBH2
ZNF529 SLC34A1 BRD3OS ASGR1 TDRG1 ZNF550 ASB18 TSHB ADPRS MAN1B1-DT MAFK FER1L4 SIRPB2 WRNIP1 DEFB129 NEBL ARL14 RNF168 KRTAP23-1 TSPY1 BLMH FPR2 CASP16P LY6D TPTEP1
LOC399900 TRIM16 MBD3L3 ARAP1 TP53TG3 CYGB DRD4 SLC12A3 COL6A5 CLEC10A PRR35 FAM47B LHFPL5 TNFRSF13C PDCL3P4 TMEM62 NPC1 WDR72 RPL9 LHFPL7 UTS2R MRPL2 HR ZNF19 XYLB
LOC100132147 CTBP1 DEFB4A TAAR5 ATF5 CCDC70 IL37 CCR9 ASMTL-AS1 UPB1 BMP1 LCE3E GSX1 LCN6 IGHG2 COLEC10 HTR1B GABRA4 MIP DGKE ADAD2 SENP1 ATXN1L CARD14 DHDDS
OR7D4 TBX21 SSBP3 ATP2C2 MARK2 FBXL8 PIGC ARPC3P3 RTP3 TMEM143 KRT31 KRTAP13-2 ZNF787 OR6C74 LOC284912 EPOP SOX30 LINC00475 MFRP FRS3 KRTAP10-6 ACTL9 SOAT2 SNX7 PEX10
MYO15B ANXA2R ZBTB9 VPS9D1 HDHD5-AS1 STRADB NKX2-5 MAS1L MN1 TGIF2LX GLMP KRTAP5-4 KRTAP19-8 HMGCLL1 PERM1 POU2F3 RCVRN SPTBN2 REG1CP SYNGR2 OR6C65 DEFB126 ASCL5 FUT5 ARMC6
GPR78 BSPH1 MINK1 ESM1 ZNF510 YWHAE ZNF812P ERVV-1 ZNF814 SCGB2B2 ESRP2 PILRA CYP3A43 UPF2 RIPOR1 PJVK FOXE3 KRT33B ASB16-AS1 PRR22 CSNK1G2 TARBP2 NLRP1 ZNF205 MPG
ALKBH7 PLA2G4D URAD SLC25A53 CCDC187 PLLP GPHB5 SLC17A4 SLC22A10 VWCE SLC29A4 CHST13 WFDC12 NPBWR2 WFDC10B LOC393078 OXT NOL6 GFRA4 WNT9A SPPL2B GIP REG3A NPSR1 MDP1
ANGPT4 NRG4 ZBP1 TMEM169 SIGLEC15 NELFA ADM5 TSPAN10 KCNJ15 TLX2 MOGAT3 CYP4Z2P SLC26A1 LCN8 TMC4 CGN POMGNT2 ZNF14 GUCA2A DNAJC5B ZNF761 TEX44 SDHAP1 SMIM11 SEMA4B
AP1G2 HAND2 MSRA LYPD3 GOLGA2P7 GABRQ LINC00339 GFRA3 NAXD DAB1 TAS2R20 SOX14 FLJ13744 PLA2G15 OR1N1 EIF5AL1 KBTBD13 ZC4H2 GPLD1 GH2 FREM3 TRIM77 SPRR1A OR2A4 ID3
ERN2 LINC00294 CDK20 RFPL4B CLEC12A TNK1 SPRR2D SEPTIN6 EMC10 ARHGEF10 GPR151 PRR34 ZNF548 IL27 PRAMEF12 IL9R COASY FBXL14 BAP1 ANKRD40CL RTN4RL2 ZFPM1 ACP7 DNM1P35 ULBP1
FBXO24 PNPLA7 ZNF573 TOP1 RGSL1 CES3 ZNF738 DUX4L3 LRRC74BNL OR4D5 TDRD6 USF1 OR8G2P KRTAP19-7 NFS1 MBOAT4 CXCL3 TIGD7 MLX PODXL LYPD2 NKX2-3 LOC100131943 GATA4 CLDN14
SESN2 C16orf78 ZNF502 KRTAP2-1 IL17A KCNC4 USP29 EARS2 CTRB2 LRG1 PCDHGA9 NKIRAS2 ZNF57 NEXN-AS1 ODAPH NFKBID TBKBP1 IL4I1 CCDC86 PAK4 CIBAR1P2 CASS4 LYZL1 RDH14 DCD
HDGF RGS11 MYOD1 ZNF579 TTC23L IER5L HOXC11 PSORS1C2 HOXD13 ARIH2OS TAS2R8 PHOX2A MYL2 LOC440173 WEE2-AS1 OR51T1 NFASC KIF24 INPP1 ADAMTS7P3 IFNA16 SCAMP5 POLR3D XTBD1 NCK2
PCDHGC4 TNK2 PRB4 ZNF99 LINC00654 PLA2G5 ZNF610 CNNM1 LOC728739 UBASH3B PRSS55 GPR142 PRSS56 LACTBL1 MAB21L4 KRT85 CLCF1 PARD6G IRAK2 NOC2L RNF187 SLC14A2 WFDC8 PCOTH ZNF665
PRR13P3 DEFB118 LOC100129138 TNRC18 TEX10 RSPH6A KDM7A-DT PMPCB KCNK4 MUC3A CYP17A1 OR56B1 ACHE PPM1F TMEM151B CLEC4M GNB3 ZNF32 CIMAP1D LOC100131479 OXLD1 KISS1R OGT MIXL1 MESTIT1
HMHB1 OR4D10 KLK9 LIG3 SH2D6 WDR87 AJM1 DUSP21 GIGYF1 PLA2G4E AFDN-DT LGALS9B CCDC192 MAK16 STAG3L1 TMPRSS11F CFAP141 MOS TFF1 LOC100289350 CYP11B2 PHF7 GKN1 CTXN1 HTR2B
RNASE7 ARHGAP42 LINC00319 ZDHHC8BP FLJ13224 ZNF347 POLR3E CNGB1 ANAPC15 CATSPER4 FOXD3 AARS1 TMEM115 PRKRIP1 NLRP4 ZAN MAB21L3 WFDC10A GPHA2 GJB3 CAPN13 OR4A16 CD2 TAF8 FOXQ1
EBPL LINC00847 PHC2 RCAN1 IFITM5 PDCD2 DNAJC17 ZNF213 MIDN GRXCR2 LOC100133299 FAM138F FAM186B CTNNBL1 AKR1B10P1 CYP7A1 SEMA6B LOC389831 OSBPL7 PLA2G4F ZNF195 AANAT MLXIPL SLC24A2 KCTD1
ACTBL2 PHETA1 USP24 S1PR3 SSU72L6 CABP5 OR2G6 PKD2L1 GCM1 ANKDD1A BHLHE23 FBXL19 USP17L25 DOCK3 OR13C8 FAM86C2P PROX2 ADIPOQ SYP CSH1 SH2D7 LEMD2 LOC642943 ADCY5 CCDC69
C1QL3 CEACAM19 OR2Y1 HECA TCF23 ANGPTL5 CDC42EP1 MRGPRD AUNIP APOA1 CSNK1D ZC3H12D HCAR2 RHOG MOGS OR2A14 CEACAM16 PIWIL3 C17orf58 TMEM101 SYS1 GALNT5 CFAP65 MYBPC3 KRTAP15-1
GGN KAAG1 OSTN AVPR2 NF1 BTN1A1 PDE4D PRR23B GJA9 LRRC3B NLRP9 F7 RIN3 CBLN2 GPR156 KLF16 ADAM7 SLC9A2 RXRB FAM201B ZNF132 KRT78 ZSCAN2 SLC25A5-AS1 PRSS57
GCSAM AGAP2 LOC648987 PRAMEF7 TUBA3D CPPED1 ZNF580 B3GAT1-DT CASKIN2 C9orf153 RSL1D1 PFKFB1 TTC39C KLHDC7B TTC4 TUBAL3 SLC1A7 PTCRA OR5H1 FAM9B TCN1 ZNF750 LOC390760 LOC100130987 AMOT
SLAMF6 BPIFB2 PAK1IP1 TGIF2LY CCL28 BTBD16 TAAR8 MAGEB18 DLX4 ST7-AS1 KCNMB1 GLP2R F11 NECTIN4 KCNK15 TNF GGT2P C6orf15 ZNF611 CRPPA XXYLT1 HNF4A OR6X1 PP14571 PSMB11
ZKSCAN7 PRAMEF1 GRHL1 ZNF766 OR9G4 CXCL17 ASB10 EDA ADAT3 KCNJ6 ADAMTSL1 PDP1 GAREM1 HAPLN3 SMCR5 CCL24 NKX3-1 AVIL OR2A2 PMS2P3 CASZ1 SEMA4G P2RY11 CCR3 FAM171A1
TEKT5 OPHN1 CIZ1 SLC30A9 KRTAP5-8 ZBTB37 GPR157 LOC100127886 MIR205HG FEM1B GPR25 NR6A1 GRK1 NFKBIL1 TRIM36 VSTM5 WASH7P RAB5B HRH2 URB1 DHX34 LOC644135 CACNG4 HCN2 ALKBH4
LINC01587 IFRD1 ELMO1 DUS1L SLC66A2 JADE3 LOC729680 TRGV5 KCTD7 SEC22B TRABD SLC1A1 SAA1 VPS37D SP7 HSDL2-AS1 LOC400590 DRC5 ZNF736 TNFRSF10C OR4K2 OR10V1 CEP19 EXOC3L2 CRYGS
SIAH3 SAR1A FLJ30901 OR51S1 MYH14 PRDM12 POLR2J2 NHERF2 TNFSF8 BRI3BP MYRFL FSCB OR8B3 PRDX3 DCHS2 SERPINA11 GPR152 DEFB130A SHANK2-AS3 GIPC3 PRR23A GRIN2D FOXB1 MLNR LY6G6C
ZMAT2 SPANXN3 FOXA3 LOC619427 FOXJ3 RAB39B CREB3L1 NCKAP1 XKR5 PCNX4 ATP13A5 DNAJB13 KRABD4 GPR45 ENTR1 OR10A4 MAGEA9 ASB4 ACKR5 LPIN3 LBH LCNL1 RHBDD1 LINC00301 SPATA31D1
OR52B6 FHIT UBXN7 NKAPD1 GPT OR6N1 ALS2CL LCE1E GALR3 LIN28A SPN TRIM60 PRSS47P GSK3B EIF4E3 AIM2 MAFA MBD5 CIB3 POM121L1P CCN5 TTLL13 TUT1 PRG3 GPX5
NUP188 GPR15LG NOXRED1 KCNV1 C11orf16 ZNF263 REEP2 CSRNP3 KRTAP10-9 FAM217A NPY6RP ORMDL3 IL34 AQP7P1 SMG1P5 GPR3 LOC400943 ABI3BP FSAF1 OGG1 RAET1K KRT80 CCIN LINC01102 GRAMD2A
CHPT1 ZNF223 H3Y1 ZNF454 SLC35G5 KRTAP10-3 TNNT3 DDX11L2 RAB42 SERPINA10 ZNF436-AS1 KRTAP2-4 PPP3R2 CXCR2P1 STAG3L4 TSLP C8A APOL1 SOHLH2 LOC256374 MTMR9LP ANKRD44 LCE1C MYCN CTAG1B
SBK2 OR1D4 TRIM27 TIMD4 LOC100131582 TAT FZD9 TNFSF12 SOS2 NUBPL TRMT10C BFAR FADS6 VENTX C20orf144 PCDHGC5 DIXDC1 OR8K1 CYP46A1 TNFSF13 LOC100132644 PCDH15 MYH8 LOC339059 SLC37A3
SAMD10 PYY2 HAUS2 GPR179 DNAH3 DEFB136 PCGF1 REM2 DEFB135 LRIT2 ADAMDEC1 RBAK MTRR GATA2 ZNF211 DFFB KRT33A MYL9 KRT74 ZBTB42 KLHL36 RRH ROBO1 TEKT4P2 IGFL3
LINC00574 TOX4 BCAT1 LOC728100 CIAPIN1 SLC39A14 RAD51D SLC26A8 GJA8 OR1G1 IL21R TOX3 PSMG2 ZDHHC19 RPL13AP20 GRP TGM7 UXS1 MGC15885 FLJ36848 RPL27 POLE ZNF813 MIR124-1HG VAMP1
SERPINE3 ALOXE3 TSNARE1 NUP210L RNF170 KCNA3 IFNL3 MAP2K2 PHOSPHO1 PRF1 FATE1 NKX2-8 C20orf181 UGT2B15 KRTAP4-12 LIMS2 RGS13 IL25 CLCN4 VAMP2 WHRN DOK2 ZBTB48 ZNF341 CRYGN
ZNF625 CTAG2 ZNF208 TSR3 KRTAP5-11 E2F4 UBTFL1 PLIN4 KRT38 ZNF446 TCF21 SLC13A2 MAL SMCO3 GTPBP6 PLAAT5 SMS RNF183 TIGD5 PART1 CYP4F2 UBOX5 SPRR2A ABHD16B POLR1HASP
MAGEB16 SERPINB10 PYGM CYP26A1 SLA2 PBX1 FNDC1 GPRC5D BMP10 LOC100418883 CDK5R2 BCAM GFM2 MFHAS1 FEZ1 LINC01191 DUSP9 SCAP FCMR NMNAT3 SCAF1 RFX3 OR11A1 YES1 GPX2
PCDH10 IREB2 G6PC3 HYLS1 TYW2 REEP6 ZNF714 SMG1P2 SDK2 OR51I2 C3P1 HTR3B TBK1 BHLHA15 KRT8 OR6Y1 FAM90A27P VN1R64P SMARCA2 HMX1 VSTM2L IL26 PLAC4 MOSPD3 MGAT4D
ACR LRRC66 GABRR3 ASTN2 ZFP82 KARS1 WNK3 DNAJA2 ZNF558 FOXN1 CPA5 GABRP LOC286359 CLDN9 PAX4 TRIM5 BSND CNOT9 LINC01559 ZMYND15 SSMEM1 FOXR1 SYCP3 CCL25 OR5L2
DEFB119 SIGLEC5 FAM219A ATG14 MAP1S TTTY22 GTPBP8 NGF TRARG1 DUSP15 APOA4 MAB21L2 CLMP LOC100130815 ANKRD33 MIR4453HG CYP1B1-AS1 TLR2

Set: inner CP in subgenual (subcallosal) cingulate cortex
